# FRS-mediated FGFR3 signaling

Organism: Rattus norvegicus
Source: Reactome, Enrichment Map gene sets
Note: members projected from human orthologs

Genes (20):
Grb2, Fgf18, Fgf4, Fgf16, Fgf20, Fgfr3, Fgf23, Frs2, Sos1, Kras, Fgf2, Fgf5, Fgf17, Fgf9, Nras, Ptpn11, Fgf8, Hras, Fgf1, Frs3

Identifier: R-RNO-5654706.1
